Organism: Homo sapiens
Source: ChEA3 tissue library, all tissues
Content: genes co-expressed with the factor in samples of this tissue

Co-expressed genes (300):
NFIA, NFIB, BCL11A, NEUROD6, DPYSL2, SAA3P, ZNF221, DAB1, KCNQ3, AMER2, NTRK3, SOX11, MAP1B, FOXG1, ETNK1, CTTNBP2, CNTNAP2, PTBP2, LCOR, TMCC1, RP11-101E5.7, SLC24A2, MYT1L, KCNH7, NBEA,
MLLT10, TMEM256P2, KLF12, ZNF605, DCX, NUDT3, MAP2, HMGB3P4, RP11-113K21.1, LRRTM4, FAM171B, CACNA1E, ADD2, CORO2B, BCL11B, SAP130, SETBP1, CDH7, GRIA1, IPO9, RUNX1T1, ARMH4, RIMKLB, THSD7A, FAM117B,
CEP95, FAT4, AKT3, PHIP, FGD4, PGAP1, TPM3P4, EPHA4, ZNF286B, RAB3IP, NDST4, STMN1, SRGAP2B, MPPED1, ZFP37, SRSF6, XPR1, TCF4, AL365202.1, TACR1, MCM6, TAF7L, ZDHHC15, RP4-673D20.6, CSRP2,
SUGT1, TBC1D24, SLC6A15, PLPPR1, MARCKS, SLC44A5, EFR3B, MPPED2, CNTNAP3B, KIAA0408, SOX4, ARRDC3, SNCAIP, TP53BP1, SNRPGP18, APC, TUBA1A, ANK2, SYNE2, RP4-669P10.19, TIA1, RP11-632C17__A.1, ELMO2P1, TTC3, ST8SIA2,
PABPC1P11, RP4-635E18.9, ST8SIA1, USP49, USP3, ZNF286A, NHSL1, TULP3, RGS12, MORF4L1P1, GRIK3, RP11-258C19.4, GRIA3, HDAC2, ITGB8, ZNF14, POGZ, DSCAML1, AC008746.5, HMGCS1, TRDMT1, ENAH, TRIM36, CCND2, COL4A6,
JAKMIP2, PCDHB18P, ST18, C9orf72, EPHA7, SBNO1, RP11-460G11.2, ZNF451, KCNV1, GPR161, MARCHF6, ZBTB48, RO60, AGO3, AP002962.1, ABITRAM, CHD7, IFT81, ADNP, HUNK, GALNTL5, NREP, TENM4, GPR12, TIMELESS,
ATP5PBP1, RP11-455G16.1, GSTA4, NRXN1, ELOVL6, RP1-76C18.1, CEP15, CLCN3P1, NKAIN1, RP11-646I6.3, HECW1, ZNF10, CBX5, SEMA3A, FAM13C, ZNF224, PRR4, RSRC1, RP11-335E14.1, RP11-476C8.2, BTRC, ZNF84, KMT2E, ZFP1, KLHL28,
CRHR2, RANBP17, ZBTB18, ANKRD36, GDAP1, MARK2P4, TIAM2, DHX36, SRGAP3, GLYATL1P2, HDAC9, ATRX, C3orf70, WNK3, NOL4L, CLCN6, CEP97, GRIK2, PHACTR3, NYAP2, KAT6B, LRP12, KIF21A, SHISA2, ZIM2,
MPDZ, KNCN, CDON, ZNF300P1, CLASP2, NPAP1P3, GLI3, SYN3, PDE6A, ARID2, NCAM1, RP11-619A10.1, DYNAP, LIX1, PPFIA2, ACVR2A, VN1R76P, EPHA5, BEND6, FAXC, NKAIN3, AC002543.2, ZNF570, RBBP6, INTU,
PTPRD, SRSF3, ZFPM2, OGA, MMS22L, RP11-212F11.1, WTAP, CPNE4, ZNF124, CEP170, DTX4, ASXL3, ADGRB3, RPGRIP1L, DACH1, SRGAP2C, ZNF480, ROBO2, UNC79, CSRNP3, LMO3, KAZN, GINS4, TBL1XR1, SCAPER,
ADAMTS3, TULP4, KIAA1549, EZH2, RP11-203I2.2, TIGD1, NLGN1, WDR17, EXO5, ANKRD20A19P, SPECC1L, FAT3, FZD3, EML1, TGM5, STAU2, AC069257.6, DAAM1, KCNT2, ANO4, FUT9, TEX9, ANKRD10, NRCAM, INTS2,
CREB5, MARK1, ZNF195, AL138479.3, FKBP4P1, SLC35F1, OLA1P3, ZNF329, LRRC49, STON1-GTF2A1L, AC002310.10, TRIM26, CH17-140K24.8, TUB, HTN1, ZNF675, ZNF91, PDS5B, CCDC169, RSF1, TAS2R13, ALDH8A1, ZNF658B, PLCB1, LINC02898

Transcription factor: SOX5 (SRY-box transcription factor 5)
